# gga-miR-301b-3p

Organism: Gallus gallus
Source: miRDB v6.0
Method: targets predicted by MirTarget, scored from 50 to 100; a score above 80 is most likely real

Predicted targets, score 80 to 90 (181):
PRR14L, APCDD1, UHRF1BP1L, DLC1, FAM174B, DAAM1, FBXO28, NPTN, KLF13, TGFBRAP1, SCAPER, LOC421792, HIVEP2, SEPTIN6, HS3ST4, FRZB, DGKE, GMFB, CNTNAP4, GPD1L, NCKAP5, MB21D2, STIL, PHF3, RAB14,
PSMA3, XYLT1, TNRC6C, PHF20, PXK, TAF5L, CACUL1, GPAM, LOC769510, RXFP1, MIDEAS, ARID4B, CMPK1, ZBTB20, HHLA2, NABP1, GPR27, VEGFRKDRL, BDP1, RFXAP, EAF2, TLN2, KLHL17, CLIC2, PPIF,
PURG, PDPR, RBBP8, SALL3, RNPEPL1, AR, RAB22A, ZNF367, TGFBR1, SBNO1, SELENOO, EOGT, HDAC11, TRIM2, PLCH2, ANKIB1, AKIRIN2, RASSF3, HHIP, TUBB2A, CCDC6, HMBS, PRDM16, ARHGAP1, HS3ST5,
AGO4, AFF1, FUT9, SFT2D2, ASXL2, SLC1A2, NAV2, FZD6, IGSF3, FOXO1, SLC30A10, LOC101752260, ZBTB7C, SLC15A1, DLG5, AADACL4B, MYO9B, ZNF804B, ERBIN, ZFYVE26, SIX5, RAB12, GRIN2A, UHRF2, HDAC7,
PCGF5, ACBD3, RUFY2, DYNC1LI2, DCP2, PGM2L1, LRRC57, ADAM12, RASGRF2, NPY5R, NRCAM, PCGF6, CNOT7, SYT14, MYT1, ATRN, SNAP47, PPIL4, SH3BP5, LOC428824, SMOC1, LMF1, RTN1, THSD7A, TNPO1,
RPS6KA5, HOOK3, SLC47A1, VPS37A, STON2, TESK2, WDR47, STC1, L3MBTL3, NAT8L, VPS37B, UBXN2B, CREB5, CLCN3, UBR2, SNPH, GPR12, OSBPL10, RASEF, UBE2D2, KLHL11, DAB2, TENM1, WBP2NL, HSPA12A,
PHF14, ATE1, NOX4, GAS7, MTUS1, SCNN1D, RALBP1, XKR6, KIF13A, ZMAT3, CNOT6, HOXA1, RELCH, GALNT12, NAA50, HBP1, ZNF839, NFASC, ULK1, PHF12, TFCP2L1, KCNS2, SCML4, CHMP2A, CD2AP,
STAM, KMT5B, TBXAS1, ELK3, MAP3K9, MCTP1

Predicted targets, score 90 to 100 (160):
NOL4, CLCN5, AGO1, NBEAL1, UBE2D1, ACAA1, PHAF1, RRAGD, DNAL1, DLL1, ACSL1, KLF7, G3BP2, USP6, LONRF3, GPR137C, VGLL4, SNX2, PTPRG, MAT2B, SRPK2, MYBL1, FBXO48, CHIC1, RPS6KA2,
SMARCD2, SLC6A6, ATG16L2, MET, MAML1, DDX6, STK17B, RAB33B, FOXRED2, LCLAT1, DGKQ, CPAMD8, ATVR1, SH3GLB2, ZBTB18, PIK3CB, MFSD6, CCDC126, CCNY, SPOCK1, RGL1, CLOCK, MBNL1, MDM4, SLC44A1,
PDCD1LG2, ZFYVE9, ZHX3, C1orf53, MCF2, ZEB2, CSMD1, RASSF2, GRTP1, LNPEP, SYT11, BMT2, SCUBE3, CEP170, ADAMTS20, EGLN3, ATP12A, TTYH3, SLMAP, ERP44, PPARG, SLAIN1, PODXL2, PDP1, USP33,
CEP55, LRP8, WDFY3, VIPR1, ABHD3, LPIN2, NOM1, CPEB3, HCFC2, JADE2, ST18, ANO5, RNF216, ULK2, CPEB1, LDLRAD4, RFX7, KBTBD8, DDHD2, HPRT1, DENND10, TBL1XR1, NT5C1A, ABRAXAS2, APPL1,
DNAJB6, ITGA4, SKIDA1, RNF38, RUNX3, SMURF2, CHST1, UVRAG, PAN3, CDKL5, SH3D19, TBX22, TMEM168, COBLL1, UBXN2A, INSIG1, UBL3, CPA6, RASGEF1C, ARAP2, RBM25, TMEM170B, CADM2, DNM3, BMPR2,
LRCH2, NRK, ARHGAP12, MFAP3L, TSHZ1, ATL1, SOS2, HOXB1, PIK3R3, LRIG1, SOCS5, SMOC2, GAREM1, ZFP91, SAR1B, MBNL3, TBC1D8, MEMO1, IRF1, TLCD3A, KATNBL1, LONRF1, EPC2, ENTPD2L, BTG1,
LMTK2, SBF2, SYBU, ITPR1, WDR20, PM20D1, PRKAA2, RNF26, EPS15, SLC25A24

Transcript models since retired from RefSeq, score 80 or more (181):
XM_015280040, XM_015296441, XM_015292933, XM_015297420, XM_015296268, XM_004949389, XM_015296438, XM_015285719, XM_015287240, XM_015278246, XM_015284133, XM_015285386, XM_015289356, XM_015289935, XM_015298004, XM_015283971, XM_015287771, XM_015284850, XM_015284974, XM_015273064, XM_015289564, XM_015278532, XM_015285685, XM_004941591, XM_015278255,
XM_015288839, XM_015293037, XM_015292024, XM_015291367, XM_015292936, XM_015282737, XM_015297051, XM_015275614, XM_015293039, XM_015293032, XM_015284136, XM_004936967, XM_015287341, XM_015285164, XM_015293097, XM_015289358, XM_015276893, XM_015296276, XM_015281320, XM_015280480, XM_015276892, XM_015276909, XM_416334, XM_015287238, XM_015284851,
XM_004940455, XM_015291426, XM_015278750, XM_015278249, XM_015293025, XM_015290133, XM_015275613, XM_015284849, XM_004935338, XM_015283854, XM_015282121, XM_015285272, XM_004949394, XM_015284848, XM_015283970, XM_015290373, XM_015278701, XM_015293034, XM_015283859, XM_015289467, XM_015278755, XM_015283972, XM_414420, XM_015284975, XM_015297052,
XM_015293023, XM_015285289, XM_015291427, XM_015288398, XM_015284132, XM_015289608, XM_015293038, XM_015293030, XM_015278254, XM_015281140, XM_003641125, XM_015283857, XM_015290134, XM_015278245, XM_015282932, XM_015290295, XM_015293090, XM_015284853, XM_015302302, XM_015293033, XM_015281230, XM_420549, XM_015293022, XM_015282118, XM_015282931,
XM_015293258, XM_015293019, XM_015296442, XM_015282608, XM_015278248, XM_015283975, XM_015278744, XM_015281142, XM_015284942, XM_015278533, XM_015276910, XM_004945538, XM_415120, XM_004943633, XM_015289948, XM_015286384, XM_003642123, XM_015276891, XM_015276666, XM_015293018, XM_004935478, XM_015283860, XM_015273066, XM_015283973, XM_015283976,
XM_015284134, XM_015293027, XM_015275131, XM_015294493, XM_015296273, XM_015295215, XM_015286890, XM_004939091, XM_015293020, XM_015296272, XM_004937931, XM_015277475, XM_004941098, XM_015283977, XM_015283974, XM_015284847, XM_015278253, XM_015290127, XM_015293057, XM_015283465, XM_015294536, XM_015278247, XM_015282378, XM_015288854, XM_015293036,
XM_422601, XM_015295220, XM_015283967, XM_015290132, XM_015293035, XM_015284606, XM_004946741, XM_015284135, XM_015278664, XM_015290131, XM_015292626, XM_015292931, XM_015286383, XM_015276908, XM_015298628, XM_015289934, XM_015276889, XM_015293026, XM_015294532, XM_015285288, XM_015278762, XM_015299096, XM_015276780, XM_015276890, XM_015276888,
XM_015297054, XM_015294779, XM_015282122, XM_015293028, XM_015296440, XM_015278741
